Organism: Canis lupus familiaris
Source: Gene Ontology annotations
Aspect: biological process
Evidence codes: IBA biological aspect of ancestor; IEA electronic annotation; ISS sequence or structural similarity

Genes annotated directly (1):
- HMGA1 (high mobility group AT-hook 1): involved in, ISS; IEA

Genes annotated directly: involved in, IEA (116):
WDR6, MAP2K1, GPLD1, SH2B3, PIM2, NDRG1, GTPBP4, ZBTB17, CTCF, FYRD1, SFRP2, IL1B, CDH13, CLDN3, WNT9A, DUSP1, TMEM127, BMPR2, BNIPL, ETV3, ADORA3, VDR, CDKN1B, FRZB, PROX1,
HRAS, RGCC, LOC479600, NMI, GSDME, CLDN19, AVPR2, CDKN2D, MEN1, PHB1, EREG, FOXP3, NTRK1, ZBTB49, NOTCH1, TP53INP1, ZNF503, ITGB1BP1, ING5, NACC2, PTK2B, CSF1R, WWC1, SMAD6, TFAP4,
FGFR2, STK11, SOD2, INHBA, ATG101, SMYD2, BMP7, P3H3, ADARB1, FEZF2, DLEC1, TGFB2, TNFRSF9, PTPRU, HNF4A, IFI35, THBS1, LMNA, MMRN2, NIBAN2, TIAL1, FKTN, KLF13, PML, TENT5B,
DDAH1, SFRP4, CYP27B1, NUP62, TGFB3, SFRP5, DLL4, RAF1, F2R, ST18, SLURP1, DLC1, PTPN14, APC, CHD5, EEF1E1, PTPRJ, TBX5, CDKN1A, MYOG, SULT2B1, SKI, SFRP1, CNOT7, P3H2,
PODN, RB1CC1, ULK1, NEURL1, TOB1, IRF6, SH3BP4, ZNF777, ENPP7, NHERF1, CBFA2T3, ERBB4, ATF5, MYOCD, FOXO4, RERG

Genes annotated directly: involved in, IEA; ISS (4):
CTNNB1, PTEN, TFAP2B, TGFB1

Genes annotated directly: involved in, IBA; IEA (14):
NUPR2, KANK2, INCA1, BTG2, NUPR1, MINAR1, CLMN, TSC1, CDKN2B, CDKN2C, SAV1, NF2, WT1, BTG1

Genes annotated directly: involved in, ISS (4):
- FTH1 (ferritin heavy chain 1)
- PDPN (podoplanin)
- RAPGEF2 (Rap guanine nucleotide exchange factor 2)
- TES (testin LIM domain protein)

Further genes annotated to more specific terms (107):
- LOC119875990 (T-cell-interacting, activating receptor on myeloid cells protein 1-like)
- CAV1 (caveolin 1)
- LGALS9 (galectin 9)
- GATA6 (GATA binding protein 6)
- APOE (apolipoprotein E)
- BMP4 (bone morphogenetic protein 4)
- FERMT1 (FERM domain containing kindlin 1)
- IL26 (interleukin 26)
- ATRAID (all-trans retinoic acid induced differentiation factor)
- AQP11 (aquaporin 11)
- HAVCR2 (hepatitis A virus cellular receptor 2)
- GATA3 (GATA binding protein 3)
- PRKAR1A (protein kinase cAMP-dependent type I regulatory subunit alpha)
- TMEM131L (transmembrane 131 like)
- IL12B (interleukin 12B)
- CNMD (chondromodulin)
- GDF2 (growth differentiation factor 2)
- SOX9 (SRY-box transcription factor 9)
- IHH (Indian hedgehog signaling molecule)
- NOG (noggin)
- TNFRSF14 (TNF receptor superfamily member 14)
- FLT1 (fms related receptor tyrosine kinase 1)
- WNT5A (Wnt family member 5A)
- APOH (apolipoprotein H)
- MED1 (mediator complex subunit 1)
- GLMN (glomulin, FKBP associated protein)
- ATM (ATM serine/threonine kinase)
- DAB2IP (DAB2 interacting protein)
- FOXJ1 (forkhead box J1)
- PTGIR (prostaglandin I2 receptor)
- CD274 (CD274 molecule)
- EPHB1 (EPH receptor B1)
- IL4I1 (interleukin 4 induced 1)
- TNFRSF21 (TNF receptor superfamily member 21)
- ALOX5 (arachidonate 5-lipoxygenase)
- APPL2 (adaptor protein, phosphotyrosine interacting with PH domain and leucine zipper 2)
- MSTN (myostatin)
- CAV2 (caveolin 2)
- GREM1 (gremlin 1, DAN family BMP antagonist)
- PEX2 (peroxisomal biogenesis factor 2)
- NFIB (nuclear factor I B)
- TNF (tumor necrosis factor)
- AKIRIN1 (akirin 1)
- CD86 (CD86 molecule)
- IL10 (interleukin 10)
- ARG1 (arginase 1)
- SDC4 (syndecan 4)
- SMAD7 (SMAD family member 7)
- E2F3 (E2F transcription factor 3)
- CNTFR (ciliary neurotrophic factor receptor)
- TMIGD1 (transmembrane and immunoglobulin domain containing 1)
- EFEMP2 (EGF containing fibulin extracellular matrix protein 2)
- VASH1 (vasohibin 1)
- HMOX1 (heme oxygenase 1)
- CDK6 (cyclin dependent kinase 6)
- ZBTB7B (zinc finger and BTB domain containing 7B)
- B2M (beta-2-microglobulin)
- PDCD10 (programmed cell death 10)
- TNMD (tenomodulin)
- KDF1 (keratinocyte differentiation factor 1)
- PLA2G5 (phospholipase A2 group V)
- TNFRSF13B (TNF receptor superfamily member 13B)
- PAWR (pro-apoptotic WT1 regulator)
- VSIR (V-set immunoregulatory receptor)
- CEBPB (CCAAT enhancer binding protein beta)
- GHRL (ghrelin and obestatin prepropeptide)
- VTCN1 (V-set domain containing T cell activation inhibitor 1)
- SOX11 (SRY-box transcription factor 11)
- LOC106559612 (T-cell-interacting, activating receptor on myeloid cells protein 1-like)
- CASK (calcium/calmodulin dependent serine protein kinase)
- TINF2 (TERF1 interacting nuclear factor 2)
- PDCD4 (programmed cell death 4)
- RC3H1 (ring finger and CCCH-type domains 1)
- A0A8I3RXZ7
- CRP (C-reactive protein)
- MED25 (mediator complex subunit 25)
- NGFR (nerve growth factor receptor)
- A0A8I3Q4R3
- CD80 (CD80 molecule)
- PHF7 (PHD finger protein 7)
- E2F1 (E2F transcription factor 1)
- PLA2G2D (phospholipase A2 group IID)
- IL12A (interleukin 12A)
- CRTAM (cytotoxic and regulatory T cell molecule)
- KLF9 (KLF transcription factor 9)
- LOC484314 (T-cell-interacting, activating receptor on myeloid cells protein 1-like)
- BTLA (B and T lymphocyte associated)
- KRIT1 (KRIT1 ankyrin repeat containing)
- VSIG4 (V-set and immunoglobulin domain containing 4)
- DUSP10 (dual specificity phosphatase 10)
- ATP5IF1 (ATP synthase inhibitory factor subunit 1)
- FBLN1 (fibulin 1)
- ATOH8 (atonal bHLH transcription factor 8)
- SNAI2 (snail family transcriptional repressor 2)
- PDCD1LG2 (programmed cell death 1 ligand 2)
- PLA2G2F (phospholipase A2 group IIF)
- PLXNB1 (plexin B1)
- GPER1 (G protein-coupled estrogen receptor 1)
- AIF1 (allograft inflammatory factor 1)
- FAP (fibroblast activation protein alpha)
- GDF5 (growth differentiation factor 5)
- PRNP (prion protein)
- IGFBP3 (insulin like growth factor binding protein 3)
- MN1 (MN1 proto-oncogene, transcriptional regulator)
- TRIM32 (tripartite motif containing 32)
- IFNG (interferon gamma)
- TYROBP (transmembrane immune signaling adaptor TYROBP)

GO term: negative regulation of cell population proliferation
Any process that stops, prevents or reduces the rate or extent of cell proliferation.
Identifier: GO:0008285
Synonyms: down regulation of cell proliferation; down-regulation of cell proliferation; downregulation of cell proliferation
Parent terms: is a regulation of cell population proliferation; is a negative regulation of cellular process
Regulates: negatively regulates cell population proliferation
Child terms with annotated genes: negative regulation of skeletal muscle cell proliferation (4); negative regulation of osteoblast proliferation (5); negative regulation of fibroblast proliferation (7); negative regulation of smooth muscle cell proliferation (15); negative regulation of epithelial cell proliferation (45); negative regulation of cardiac muscle cell proliferation (2); negative regulation of cell proliferation involved in contact inhibition (1); negative regulation of glial cell proliferation (2); negative regulation of fat cell proliferation (2); negative regulation of leukocyte proliferation (42); negative regulation of mesenchymal cell proliferation (3); negative regulation of cell proliferation involved in kidney development (2); negative regulation of chondrocyte proliferation (2); negative regulation of cell proliferation involved in heart morphogenesis (2); negative regulation of neural precursor cell proliferation (3); negative regulation of stem cell proliferation (3); negative regulation of myoblast proliferation (1)
